Gene set: MP:0009285 increased gonadal fat pad weight
Species: Mus musculus
Database: Enrichr library MGI Mammalian Phenotype 2017
Set type: genes associated with a phenotype

Genes (23):
a, Akr1b10, Aqp7, Atxn2, Csf2, Cspg4, Esr1, Fgf21, Gpr12, Il1r1, Insig1, Lep, Mfap2, Mmp19, Npy1r, Oma1, Pomc, Pon3, Ppara, Pyy, Selenom, Slc30a5, Wdr13
